Organism: Caenorhabditis elegans
Source: Alliance of Genome Resources disease annotations
Evidence codes: IEA electronic annotation

Associated genes (1):
- ldh-1 (L-lactate dehydrogenase): implicated via orthology, IEA based on LDHA (Hsa)

Disease: glycogen storage disease XI
A glycogen storage disease that has material basis in homozygous mutation in the LDHA gene, which encodes lactate dehydrogenase, on chromosome 11p15.
Identifier: DOID:0061286
Synonyms: glycogenosis type XI; GLYCOGEN STORAGE DISEASE DUE TO LACTATE DEHYDROGENASE M-SUBUNIT DEFICIENCY; GSD11; GSD XI; lactate dehydrogenase A deficiency; lactate dehydrogenase deficiency type A
Parent terms: is a autosomal recessive disease; is a glycogen storage disease
